intracellular water homeostasis
Pseudomonas aeruginosa PAO1, Gene Ontology annotations

A homeostatic process involved in the maintenance of a steady state level of water within a cell.

Identifier: GO:0009992
Synonyms: cellular water homeostasis
Parent terms: is a cell volume homeostasis; is a intracellular chemical homeostasis
Aspect: biological process
Evidence codes: IBA biological aspect of ancestor

Genes annotated directly (1):
- PA5022 (potassium efflux protein KefA): involved in, IBA
